positive regulation of gamma-delta T cell activation (GO:0046645)
Homo sapiens, miEAA, GO Annotations indirect mature

microRNAs (7):
hsa-miR-10a-5p, hsa-miR-122-5p, hsa-miR-192-5p, hsa-miR-215-5p, hsa-miR-320a-3p, hsa-miR-320b, hsa-miR-320c
